Organism: Homo sapiens
Source: Probes & Drugs

Targets (54):
- ACVR1 (activin A receptor type 1): biochemical pActivity 5.5
- ALK (ALK receptor tyrosine kinase): biochemical pActivity 5.6
- AURKA (aurora kinase A): biochemical pActivity 6.4
- AURKB (aurora kinase B): biochemical pActivity 6.0
- BTK (Bruton tyrosine kinase): biochemical pActivity 5.5
- CAMK1D (calcium/calmodulin dependent protein kinase ID): biochemical pActivity 6.0
- CAMK2A (calcium/calmodulin dependent protein kinase II alpha): biochemical pActivity 5.5
- CDK5 (cyclin dependent kinase 5): biochemical pActivity 5.8
- CDK7 (cyclin dependent kinase 7): biochemical pActivity 6.0
- CDK8 (cyclin dependent kinase 8): biochemical pActivity 6.4
- CDK9 (cyclin dependent kinase 9): biochemical pActivity 6.6
- CHEK1 (checkpoint kinase 1): biochemical pActivity 6.5
- CLK4 (CDC like kinase 4): biochemical pActivity 6.3
- CSNK1A1 (casein kinase 1 alpha 1): biochemical pActivity 6.2
- DAPK3 (death associated protein kinase 3): biochemical pActivity 5.3
- DYRK1A (dual specificity tyrosine phosphorylation regulated kinase 1A): biochemical pActivity 6.3
- DYRK1B (dual specificity tyrosine phosphorylation regulated kinase 1B): biochemical pActivity 6.1
- FGFR1 (fibroblast growth factor receptor 1): biochemical pActivity 6.2
- FLT1 (fms related receptor tyrosine kinase 1): biochemical pActivity 5.5
- FYN (FYN proto-oncogene, Src family tyrosine kinase): biochemical pActivity 5.3
- GRK5 (G protein-coupled receptor kinase 5): biochemical pActivity 6.2
- GSK3B (glycogen synthase kinase 3 beta): biochemical pActivity 6.3
- KMT2A (lysine methyltransferase 2A): biochemical pActivity 4.5
- LEF: biochemical pActivity 4.6
- LIMK1 (LIM domain kinase 1): biochemical pActivity 6.8
- LMNA (lamin A/C): biochemical pActivity 4.8
- LRRK2 (leucine rich repeat kinase 2): biochemical pActivity 6.1
- LTK (leukocyte receptor tyrosine kinase): biochemical pActivity 6.0
- MAP2K1 (mitogen-activated protein kinase kinase 1): biochemical pActivity 5.7
- MAP2K2 (mitogen-activated protein kinase kinase 2): biochemical pActivity 6.1
- MAP4K2 (mitogen-activated protein kinase kinase kinase kinase 2): biochemical pActivity 5.7
- MAPK14 (mitogen-activated protein kinase 14): biochemical pActivity 5.4
- MAPK8 (mitogen-activated protein kinase 8): biochemical pActivity 6.0
- MAPK9 (mitogen-activated protein kinase 9): biochemical pActivity 5.5
- MEN1 (menin 1): biochemical pActivity 4.5
- MET (MET proto-oncogene, receptor tyrosine kinase): biochemical pActivity 6.5
- MST1R (macrophage stimulating 1 receptor): biochemical pActivity 5.7
- NEK2 (NIMA related kinase 2): biochemical pActivity 6.0
- NPC1 (NPC intracellular cholesterol transporter 1): biochemical pActivity 5.25
- NTRK1 (neurotrophic receptor tyrosine kinase 1): biochemical pActivity 6.5
- NTRK3 (neurotrophic receptor tyrosine kinase 3): biochemical pActivity 6.0
- PDGFRA (platelet derived growth factor receptor alpha): biochemical pActivity 5.8
- PIM1 (Pim-1 proto-oncogene, serine/threonine kinase): biochemical pActivity 6.1
- PRKAA1 (protein kinase AMP-activated catalytic subunit alpha 1): biochemical pActivity 5.8
- PRKCQ (protein kinase C theta): biochemical pActivity 5.8
- PRKD3 (protein kinase D3): biochemical pActivity 5.5
- PRKX (protein kinase cAMP-dependent X-linked catalytic subunit): biochemical pActivity 5.9
- RAB9A (RAB9A, member RAS oncogene family): biochemical pActivity 5.5
- RET (ret proto-oncogene): biochemical pActivity 5.5
- ROCK1 (Rho associated coiled-coil containing protein kinase 1): biochemical pActivity 5.5
- RPS6KA3 (ribosomal protein S6 kinase A3): biochemical pActivity 5.9
- TAOK1 (TAO kinase 1): biochemical pActivity 5.2
- TBK1 (TANK binding kinase 1): biochemical pActivity 5.6
- TYRO3 (TYRO3 protein tyrosine kinase): biochemical pActivity 6.4

Compound: PD112084
